Organism: Macaca mulatta
Source: Gene Ontology annotations
Aspect: biological process
Evidence codes: IEA electronic annotation

Genes annotated directly (1):
- RB1 (RB transcriptional corepressor 1): involved in, IEA

Further genes annotated to more specific terms (20):
- FSCN1 (fascin actin-bundling protein 1)
- RGCC (regulator of cell cycle)
- TNXB (tenascin XB)
- PLAUR (plasminogen activator, urokinase receptor)
- BMP2 (bone morphogenetic protein 2)
- SMAD3 (SMAD family member 3)
- MELTF (melanotransferrin)
- CLASP2 (cytoplasmic linker associated protein 2)
- CLASP1 (cytoplasmic linker associated protein 1)
- EFEMP2
- CARMIL2 (capping protein regulator and myosin 1 linker 2)
- IL6 (interleukin 6)
- POPDC1 (popeye domain cAMP effector 1)
- IER3IP1 (immediate early response 3 interacting protein 1)
- EMILIN1 (elastin microfibril interfacer 1)
- TGFB2 (transforming growth factor beta 2)
- PDPN (podoplanin)
- SMAD4 (SMAD family member 4)
- PLAU (plasminogen activator, urokinase)
- COLGALT1 (collagen beta(1-O)galactosyltransferase 1)

GO term: positive regulation of extracellular matrix organization
Any process that activates or increases the frequency, rate or extent of extracellular matrix organization.
Identifier: GO:1903055
Synonyms: positive regulation of extracellular matrix organisation; up regulation of extracellular matrix organisation; up regulation of extracellular matrix organization; up-regulation of extracellular matrix organisation; up-regulation of extracellular matrix organization; upregulation of extracellular matrix organisation
Parent terms: is a positive regulation of cellular component organization; is a regulation of extracellular matrix organization
Regulates: positively regulates extracellular matrix organization
Child terms with annotated genes: positive regulation of extracellular matrix constituent secretion (2); positive regulation of extracellular matrix disassembly (10); positive regulation of extracellular matrix assembly (5); positive regulation of collagen fibril organization (4)
